Transcription factor: MXD1 (MAX dimerization protein 1)
Species: Homo sapiens
Database: ChEA3 tissue library, heart
Content: genes co-expressed with the factor in samples of this tissue

Co-expressed genes (300):
TBC1D15 TATDN1 KANSL3 IKBKGP1 EIF5A2 TLR3 BEND2 ADAM5 AC019109.1 P2RY10 RP11-424C20.2 ST20 TMCO5B ELP4 HERC5 SKINT1L GPCPD1 SDE2 DKK2 ZNF607 RP11-458D21.5 AC004381.6 ISLR2 VAMP8 SNURF
SLA2 KRI1 ABCB6 SNX27 GRPEL2 TMCC2 SLTM ZNF277 ST8SIA1 SSH1 C9orf78 HLA-DQB1 PGGT1B MAPK6 PF4 VPS33A PEDS1 MMD PEAR1 RBM15 CAPN15 MTND4P35 CASP3 AGPAT5 TEX264
CYP27A1 ADO GUCY1B1 SAFB2 GNA12 GOSR1 ZNF397 TSC22D3 TMOD3 CISH CBR1 ACSL4 LACTB TRIM56 PRUNE1 CCDC92 PLA2G12A TPST2 SARNP PCF11 PAPOLA UBE2A C6orf62 PRKCB SHROOM4
NMT1 PPP2R2D LIG3 PHTF2 RNASEK THOC2 KPNA1 APLP1 ILF2 TMEM170A ZFAND3 AP1S2 PNKD FOXP1 FAM20B SLC7A14 H2AC8 STAT5B PRDM7 TMEM50A POLN MMP8 MPZL3 AP003068.18 RNF212
IL1R2 FCGR3B AP1S3 ZCWPW2 PRELID3A TULP2 PSG6 GNG3 ABC7-42404400C24.1 CLLU1 KRT18P59 UGT1A10 ETF1P2 LAX1 RP13-130D24.1 TP53AIP1 RPS11P6 RP11-270M14.1 CASP8 RAET1K ACER3 SPATA31C1 SPATA21 ANKRD52 ANKRD36BP2
TDRD12 CCL28 UPP2 AC083899.1 CD70 AC007551.2 ZNF33CP TSSK1A RP11-160H12.3 RP11-294C11.8 PATE1 CKAP2P1 OR14C36 RP11-28O3.1 SIGLEC21P OR7D1P OPN1MW DDX6P2 RP11-72M10.8 RP11-15H7.2 AC009518.2 OR11H6 ARHGAP42P4 RP11-98P2.1 PPP1R26P2
SLC25A38P1 KRTAP5-5 GAPDHP20 RP11-331G2.6 RP11-1016B18.1 FAM9B IFT20 TEX101 SHC1P2 USP9YP3 DUX4L19 AGGF1P3 PKMP5 KRT76 SLC6A11 GFRAL RP11-334E6.2 RPSAP5 RAET1E RPSAP69 TNRC18P3 RP11-52B19.10 DISP1 TTPA RPL21P135
KCNV2 RIMKLBP2 PDILT FAM90A24 ZNF419 CHIAP2 UBASH3A KLK10 HSP90AA2P RP11-820K3.3 TREM1 SULT1C4 SWSAP1 AC008686.1 GSDMA RNASE10 SCML4 RP11-526A4.1 FRMPD2B PNPLA1 MS4A4E HMGB1P8 ACTG1P9 CPB2 SLC9A4
C4orf36 KB-1980E6.2 KRT8P11 OTOG SLC26A8 ELAPOR1 UBAC1 EVPL MAP3K15 DYNC2LI1 CFAP74 RP11-386I23.1 ARSK NOS2P3 RP3-499B10.3 CACNA1B OTOA GALR1 RP11-402K9.1 RGS8 SLC27A5 MROH8 FUT3 CNBD2 DEF6
CATSPERG AK7 ABCC2 KLF2P4 STAR SDR42E1 NIBAN3 TGFA ANKMY1 MAP1LC3C MZB1 PSTPIP1 MDS2 MUC20P1 KCNAB3 IKBKE GCM1 CXCL16 KCNC2 ACBD7 PCDHA9 ABCC3 RPS6KA5 SMCR8 CIROZ
SPC25 NFKBIB SRP9 ANKRD12 SLC51A AMDHD1 SMOX SLC38A11 PLEKHD1 TSPAN19 KCNJ10 RP11-212P7.1 CD101 AP1G1 INPP5F ST7L TRPV4 P2RX3 CFAP46 MTBP CLCN2 FBXO24 NTRK3 MUC13 ADH4
PRKD3 GPN2 TYW5 GALK2 FYB1 EEF1A1P4 BMP8B C12orf76 GCNT3 NEK2 SEC14L6 EPHA5 CCDC125 SLC16A2 MPPED1 SGO2 MAGIX TMEM191C B3GALT1 CAMK1G CTD-3105H18.18 VRK2 NAV3 GSG1 SGK3
